Organism: Canis lupus familiaris
Source: Gene Ontology annotations
Aspect: cellular component
Evidence codes: IBA biological aspect of ancestor; IEA electronic annotation

Genes annotated directly (2):
- TADA2B (transcriptional adaptor 2B): part of, IBA; IEA
- TADA2A (transcriptional adaptor 2A): part of, IBA; IEA

Genes annotated directly: part of, IEA (4):
TADA1, ENY2, ATXN7L3, LOC100688271

Further genes annotated to more specific terms (29):
- KAT2A (lysine acetyltransferase 2A)
- TRRAP (transformation/transcription domain associated protein)
- TAF6 (TATA-box binding protein associated factor 6)
- A0A8I3RZF2
- YEATS2 (YEATS domain containing 2)
- TAF10 (TATA-box binding protein associated factor 10)
- SUPT3H (SPT3 homolog, SAGA and STAGA complex component)
- TAF9 (TATA-box binding protein associated factor 9)
- SUPT20H (SPT20 homolog, SAGA complex component)
- TAF4 (TATA-box binding protein associated factor 4)
- POLE4 (DNA polymerase epsilon 4, accessory subunit)
- A0A8I3NBW8
- TAF7 (TATA-box binding protein associated factor 7)
- TAF9B (TATA-box binding protein associated factor 9b)
- MBIP (MAP3K12 binding inhibitory protein 1)
- KAT14 (lysine acetyltransferase 14)
- DR1 (down-regulator of transcription 1)
- TAF6L (TATA-box binding protein associated factor 6 like)
- A0A8I3QBV3
- KAT2B (lysine acetyltransferase 2B)
- A0A8I3QYB4
- SGF29 (SAGA complex associated factor 29)
- TAF5 (TATA-box binding protein associated factor 5)
- A0A8I3S383
- TADA3 (transcriptional adaptor 3)
- A0A8I3NWS9
- A0A8I3N4M9
- SUPT7L (SPT7 like, STAGA complex subunit gamma)
- TAF12 (TATA-box binding protein associated factor 12)

GO term: SAGA-type complex
A histone acetyltransferase complex that acetylates nucleosomal histones H2B, H3, or H4 and is required for the expression of a subset of Pol II-transcribed genes. This complex includes the acetyltransferases GCN5/KAT2A or PCAF/KAT2B, several proteins of the ADA, SGF and SPT families, and several TBP-associate proteins (TAFs).
Identifier: GO:0070461
Synonyms: SAGA family complex
Parent terms: is a histone acetyltransferase complex
Child terms with annotated genes: SAGA complex (24); transcription factor TFTC complex (11); SLIK (SAGA-like) complex (2); ATAC complex (9)
